Organism: Homo sapiens
Source: miEAA, GO Annotations indirect mature

microRNAs (60):
hsa-miR-7703, hsa-miR-10a-5p, hsa-miR-766-3p, hsa-miR-8073, hsa-miR-873-3p, hsa-miR-30a-5p, hsa-miR-1285-3p, hsa-miR-15a-5p, hsa-miR-4284, hsa-miR-149-5p, hsa-miR-196a-3p, hsa-miR-1228-3p, hsa-miR-3672, hsa-miR-4640-5p, hsa-miR-3664-5p, hsa-miR-4793-3p, hsa-miR-1206, hsa-miR-26b-5p, hsa-miR-3120-5p, hsa-miR-3187-5p, hsa-miR-767-5p, hsa-miR-6888-3p, hsa-miR-6860, hsa-miR-6720-5p, hsa-miR-5189-5p,
hsa-miR-92a-3p, hsa-miR-612, hsa-miR-9-5p, hsa-miR-4421, hsa-miR-92b-3p, hsa-miR-6821-5p, hsa-miR-4709-5p, hsa-miR-6510-3p, hsa-miR-4726-5p, hsa-miR-221-5p, hsa-miR-661, hsa-miR-5699-3p, hsa-miR-32-5p, hsa-miR-4755-3p, hsa-miR-7977, hsa-miR-500a-3p, hsa-miR-4522, hsa-miR-367-3p, hsa-miR-25-3p, hsa-miR-4717-3p, hsa-miR-10b-5p, hsa-miR-6508-3p, hsa-miR-335-5p, hsa-miR-6864-3p, hsa-miR-339-5p,
hsa-miR-6849-3p, hsa-miR-939-3p, hsa-miR-508-5p, hsa-miR-6512-3p, hsa-miR-24-3p, hsa-miR-155-5p, hsa-miR-16-5p, hsa-miR-363-3p, hsa-miR-6732-3p, hsa-miR-342-3p

microRNA set: UDP-glucuronate biosynthetic process (GO:0006065)
